# HCC1395 (part 1 of 2)

Organism: Homo sapiens
Source: Harmonizome dataset CCLE Cell Line Gene CNV Profiles
Set type: cell line
Association: gene-cell line associations by copy number variation of gene across cell lines
Measurement: copy number variation by microarray

High copy number (2271):
PDHA2, ZNF32-AS3, ZNF32-AS2, ZNF32-AS1, RIMS1, IL13RA1, ZNF22-AS1, DEPP1, ZNF485, ARSH, ZNF32, RASSF4, TMEM72, TCAF2, ARSD, ARSL, LOC100130539, HNRNPA3P1, CXCL12, ZNF22, OTOA, KMT2C, TCERG1L, PKD1P1, KCNQ5,
RRN3P1, CDR2, ZNF239, FXYD4, HNRNPF, CSGALNACT2, MOSMO, PDZD9, UQCRC2, VWA3A, MIR5100, ZNF33B, BMS1, ZNF487, FIGN, MIR595, ESYT2, MIR5707, NCAPG2, VIPR2, RAC2, SSTR3, IL2RB, C1QTNF6, CACNG2,
TMPRSS6, YWHAH-AS1, YWHAH, AP1B1P1, SLC5A4, RFPL2, IFT27, SLC5A1, CSF2RB, NCF4, CNPY1, PVALB, XRCC2, ACTR3B, EN2, INSIG1, PAXIP1, PAXIP1-DT, PAXIP1-AS2, SHH, HTR5A-AS1, CYTH4, FOXRED2, HTR5A, ARID1B,
EIF3D, TXN2, MNX1, MNX1-AS1, LOC285889, RNF32, LINC00244, RNF32-DT, LMBR1, NOM1, UBE3C, DNAJB6, LINC00689, MIR153-2, LOC100506585, ARSF, LINC01546, MXRA5, NOMO3, LINC00619, RASGEF1A, LINC00840, EEF2K, LINC00841, FAM135A,
CADPS2, SP140, SLC16A14, DRG1, EIF4ENIF1, PISD, DEPDC5, PRR14L, SFI1, LL22NC01-81G9.3, CIMIP4, TST, MPST, KCTD17, B3GNT7, ARMC9, MIR4777, ARL4C, MSL3B, HJURP, UGT1A1, LOC100286922, LARGE-AS1, SPP2, SDHAF4,
MIR4764, RRN3, NTAN1, RFPL3S, RFPL3, RTCB, LOC339666, BPIFC, FBXO7, PIK3IP1, PATZ1, LOC100190986, NPIPB3, PKD2, SMG1P3, SLC7A5P2, TMSB10, SMARCAD1, PRR5, HPGDS, ABCG2, KCTD11, TMEM95, ATOH1, LYRM1,
THUMPD1, GP2, UMOD, PDILT, HERC5, HERC6, PYURF, PIGY, NIPSNAP1, FRMD7, STK26, THOC5, ZNF37BP, USP40, MIR5702, SMAP1, KXD1, UBA52, RET, RHBDD1, SP110, MIR1471, COPS7B, NPPC, PDE6D,
PTMA, TRIP12, ELFN2, TIMP3, TIGD2, LOC646736, KCMF1, LINC00471, PSMD1, HTR2B, LOC151475, C2orf72, NUCLEOLIN, CAB39, NMUR1, SNORD82, SNORA75, SNORD20, SP100, UQCR10, CABP7, MIR3200, MIR3928, SMTN, SELENOM,
PLA2G3, INPP5J, RNF185, TMEM72-AS1, CDS1, DPP6, LOC151484, GPR55, SPATA3, SPATA3-AS1, ITM2C, WDFY3, RFPL1S, RFPL1, KNOP1, CCP110, VPS35L, NF2, TUG1, GPRC5B, ZNRF3-AS1, C22orf31, DNAJB3P, UGT1A3, ZNRF3,
MIR3180-4, GYG2, FANCC, RHBDD3, EMID1, TRPM8, PDLIM5, H3P6, PPM1K, KREMEN1, LOC145845, APOL5, MIR3909, TOM1, RASD2, HMGXB4, MB, MIR3199-1, MIR3199-2, PITPNB, TTC28-AS1, SNX29P1, GPRIN3, DGKD, ATG16L1,
SAG, SCARNA5, SCARNA6, XBP1, ACSL3, GTPBP6, LINC00685, PLCXD1, MORC2-AS1, MORC2, ECEL1, ALPI, FAM13A-AS1, HERC3, NAP1L5, NBDY, NYAP2, ARL6IP1, UNC5C, IRS1, SMG1, MIR5703, AGFG1, DNER, MFF,
PID1, COL4A4, SLC35E4, SEC14L6, TCN2, PES1, DUSP18, GAL3ST1, MIR30A, TEX44, FBXO36, SEC14L4, SDC4P, MIR30C2, SEC14L3, CDC42EP1, LGALS2, SH3BP1, SEC14L2, RNF215, MTFP1, LINC00472, PDXP, MFNG, CARD10,
UGT1A8, UGT1A9, UGT1A4, UGT1A5, UGT1A6, UGT1A7, UGT1A10, ISX, TCF7L1, IL2, ADAD1, C4orf33, ANKS4B, ZP2, LDAF1, ABCA15P, CRYM, DNAH3, ZMAT5, ANKRD50, ASCC2, GDE1, TMC5, IQCK, GPR139,
SMAD4, XYLT1, CCDC117, HSCB, MIR3147, GUSBP10, ZNF716, EMCN, H2AZ1, LOC256880, DDIT4L, GNG5, RPF1, CTBS, MIR3653, SNORD125, AP1B1, LINC01555, GAS2L1, RASL10A, HSPA4L, PLK4, SLC25A31, BOD1L2, ONECUT2,
FECH, NARS1, ST8SIA3, LINC-ROR, EWSR1, CCDC157, KIAA1656, ASF1A, MIR548B, MCM9, FAM184A, APOL6, LOC285762, MAN1A1, CASTOR1, TBC1D10A, ARHGAP12, OSM, CLCA4, LIF, HORMAD2, HMOX1, MIR5001, EIF4E2, MN1,
ZNHIT6, CCN1, LOC81691, DCUN1D3, ACSM3, ERI2, MTMR3, ACSM5, NGEF, INPP5D, NEU2, SNORC, ODF2L, CLCA2, TIGD1, PRSS56, CHRNG, CHRND, FAM13A, COL24A1, GPR65, HISLA, SPATA7, KCNK10, ANGPT1,
UBE2D3, CISD2, FOXN3, XG, IL3RA, CSF2RA, LINC00102, ZBED1, ASMTL, DHRSX, PPP2R3B, ASMT, MIR3690, CD99, AKAP17A, P2RY8, CD99P1, CRLF2, ASMTL-AS1, SLC25A6, SHOX, TACR3, RPS15A, ACKR3, MCOLN2,
LPAR3, DYNC2I1, NUS1, PRDM5, CLCA1, CCL20, SLC19A4P, TNIP3, MYOZ2, DRC11, COL4A3, GBX2, FGF2, GGA1, SPHKAP, SLC19A3, RBFOX2, LOC100505474, BRD7P3, INTU, IL21, CETN4P, BBS12, BLTP1, LOC646626,
NUDT6, BCL10, MORC1, CLEC19A, SYT17, CHEK2, TTC8, LIMK2, SMIM30, GPR85, GRIN2A, GJA1, TXNL1, GALC, MIR484, NDE1, SSX2IP, CEP20, MARF1, TKT, SLC9B1, SLC9B2, BDH2, ABCC1, TRMT10A,
DNAJB14, MTTP, DAPP1, LAMTOR3, CENPE, PPP3CA-DT, C4orf17, ADH7, LOC100507537, CLCA3P, SYNPO2, ACSM2A, PPP3CA, SLC22A6, ACSM1, ACSM2B, TRAM1L1, SNHG1, CHRM1, SNORD30, SNORD31, SLC3A2, SNORD22, SNORD25, SNORD27,
SNORD26, SNORD29, SNORD28, SF3A1, LINC01216, BMPR1B, TRPC3, BBS7, CCNA2, EXOSC9, SMIM43, ANXA5, PP12613, SYN3, XTBD1, LINC01148, TSPAN12, ING3, CPED1, SNHG8, SNORA24, TSPYL1, DSE, KPNA5, CALHM6,
CALHM4, CALHM5, RWDD1, FAM162B, ZUP1, RSPH4A, TRAPPC3L, TSPYL4, VGLL2, RFX6, GPRC6A, ZC3H14, COL10A1, TPI1P3, UGT8, MIR577, NDST4, LOC100287632, FRK, RYR2, NFKB1, C18orf54, POLI, MBD2, STARD6,
SNORA37, POLR3E, MCM5, MIR4423, MCOLN3, SYDE2, DNAI3, PRSS12, HNRNPUL2, HNRNPUL2-BSCL2, C1orf52, CCDC68, RAB27B, DYNAP, ROS1, TMC7, ITPRIPL2, COQ7, MIR4529, TCF4, NDNF, PPA2, ARHGEF38-IT1, MAD2L1, USP53,
FABP2, ARLN, LINC01061, ADH5, METTL14, SLC35F1, ASB18, ALPG, MIR1973, NOBOX, CEP170P1, GIMD1, AIMP1, PGRMC2, LARP1B, PCDH10, HSF2, STX5, GOPC, DCBLD1, FAT4, MIR2054, ABHD18, NXF1, WDR74,
MANBA, TBCK, LOC645513, CEP85L, MIR4718, PPP1R3A, EML5, POLR2G, TMEM179B, TMEM223, TAF6L, PLN, TBC1D32, WDR7, DIS3L2, SEC24D, LINC01091, LINC00839, ADH6, PCNAP1, ADH1B, ADH1A, ADH1C, RAP1GDS1, SLC22A8,
SLC22A24, ABCC6, LOC728743, RARRES2, REPIN1, LINC00996, ZNF775, LRRC61, ZBED10P, GIMAP8, GIMAP4, GIMAP7, COPS8, SPRY1, ERCC4, DKK2, LRP6, BCL2L14, ARSJ, OSBP2, MIR193B, MIR365A, MRTFB, EFHD1, GIMAP6,
GIMAP1, GIMAP5, TMEM176A, TMEM176B, GIMAP1-GIMAP5, MIR3907, AOC1, CRYGN, WDR86-AS1, GBX1, WDR86, KCNH2, ABCB8, ASIC3, TMUB1, FASTK, MIR671, ASB10, ABCF2, SMARCD3, CHPF2, NUB1, CDK5, SLC4A2, ATG9B,
SLC39A8, NOS3, NT5DC1, CXXC4, KCNJ13, PTPN21, AGAP1, PABPC4L, DUX4L7, TET2, NACA4P, COLEC10, SERINC1, TTC9C, AGAP3, CTAGE15, MIR3684, EIF4E, METAP1, ARHGEF38, GSTCD, INTS12, EMP2, ITPK1-AS1, LGMN,
GOLGA5, CHGA, LYSET, MOAP1, UBR7, GON7, BTBD7, COX8C, TUNAR, GSC, VRK1, BDKRB1, C14orf132, BDKRB2, ATG2B, GLRX5, SCARNA13, SNHG10, GSKIP, TCL6, TCL1B, TCL1A, SYNE3, ATF7IP2, PAPOLA,
AK7, SH3BP4, MFSD8, DICER1, MIR3173, DICER1-AS1, CPSF2, ATXN3, NDUFB1, TPK1, NPNT, KIAA1958, DAW1, RHEB, PARN, PRR5-ARHGAP8, LOC154761, ECEL1P2, PRKAG2-AS1, MIR3666, TCAF1, MDFIC, PRKAG2, PAPSS1, PDE5A,
STPG2, MPV17L, BFAR, PLA2G10, PRIMA1, SERPINA3, SERPINA4, SERPINA5, SERPINA13P, SERPINA11, ADH4, CTAGE6, LOC100507053, FLRT2, SNCA-AS1, SNCA, MIR1243, LARP7, ZGRF1, MIR302D, MIR302A, MIR302B, MIR302C, MIR367, NEUROG2,
GIGYF2, KCND2, TEKT5, ARMH1, MIR4420, LAPTM5, FABP7, SMPDL3A, CLVS2, RIN3, SLC24A4, ITPK1, ASB2, CCDC197, DDX24, OTUB2, FAM181A, FAM181A-AS1, IFI27, IFI27L1, IFI27L2, PPP4R4, SERPINA10, SERPINA6, SERPINA1,
CLMN, RRN3P3, SGMS2, FOXN3-AS1, FOXN3-AS2, SEC24B-AS1, MCUB, PLA2G12A, CASP6, CFI, RRH, GAR1, LRIT3, SERPINA12, MIAT, SERPINA9, MIR548F4, GALNT11, CPPED1, FOXP2, GALNTL5, JADE1, SHISA9, ENPEP, PITX2,
ELOVL6, BMERB1, EGF, MIR548J, NOMO2, SLCO3A1, KCNQ5-AS1, TSPAN5, MIR548G, N4BP2L1, ZAR1L, MICOS10P1, N4BP2L2-IT2, N4BP2L2, RSL1D1, GSPT1, LITAF, SLC22A25, MAB21L1, LINC00457, GLDC, ALPK1, TIFA, AP1AR, SLC22A10,
NDST3, NUBP1, TVP23A, SOHLH2, SPART-AS1, SPART, DCLK1, HADH, CYP2U1, LEF1-AS1, PKIB, CRYBA4, TRIP11, CATSPERB, NPIPB5, SMG1P1, SEC24B, LOC100128531, CRYBB2, OTOAP1, CUL1, GIMAP2, MIR4282, OR4F4, ZNF519,
BRCA2, LSM8, ANKRD7, FBLN5, TC2N, LHFPL7, PLA2R1, NTRK2, TNP2, PRM1, PRM3, PRM2, DEXI, CIITA, TNFRSF17, RMI2, TOP1P2, ABCC6P1, PIWIL3, FAM241A, RFC3, RABL2B, EFCAB11, SRRD, HPS4,
TFIP11, PDXDC1, LEF1, PDS5B, QRFPR, NBEA, SNN, SLC22A9, AGK, CAMK2D, TES, GSAP, BANK1, TPST2, MMRN1, TXNDC11, WDR91, ASPHD2, CYREN, TMEM140, RPL34, ETNPPL, OSTC, STRA8, MIR490,
COL25A1, MIR4765, SLC13A4, STMP1, FAM180A, CHRM2, CRYBB3, KIAA1549, ZC3HAV1L, NUP205, LOC349160, CBLIF, ZC3HAV1, OR4D11, OR4D9, MTPN, LUZP6, PPP4R3A, CNOT4, SNRPD3, OR4D10, LRRC75B, TFEC, LINC00898, KIAA1671,
HGF, EZH2, AGBL3, GGT1, ANK2, SOCS1, SGSM1, OR5A2, OR5AN1, CTTNBP2, CFTR, OR5A1, MIR4468, CAV2, CAV1, WNT2, ST7-AS2, ST7-OT3, ASZ1, CLEC16A, OR4D6, MYH11, GRHL2, CRYBB1, ITGB6,
RBMS1, UNC79, LOC100271832, PRSS37, OR9A4, TDP1, KL, STARD13-AS, LINC00423, CLEC5A, TAS2R4, TAS2R5, TAS2R3, TAS2R38, SSBP1, RNU6-76P, WEE2, DENND11, WEE2-AS1, POM121L10P, BCRP3, LETR1, LINC00924, ACR, CCDC88C,
GPR68, PLAAT5, APTR, RSBN1L, PTPN12, TMEM51, TRMT112, CCDC88B, PRDX5, MIR1237, RPS6KA4, PIP, FAM174B, MS4A8, TTC27, ALPP, AFG2A, MS4A2, OOSP2, MS4A3, RPL34-DT, TCN1, CFL1P1, KLLN, PDIA4,
MRPL16, OR10V2P, BPGM, AKR1B1, LOC100130880, SLC35B4, CREB3L2, C22orf42, MS4A10, TMEM213, LOC100129345, MS4A15, PSMC1, NRDE2, PTN, ATP6V0A4, DGKI, SVOPL, LRGUK, GUCD1, MPEG1, DTX4, RPS6KA5, FAM111A, KRABD3,
ZNF467, FAM111B, SSPOP, CLEC2L, KLRG2, CDPF1, FMC1, HIPK2, BET1, STX3, RGMA, PPP6R2, NDUFB2, NDUFB2-AS1, ADCK2, C7orf33, NXPH1, OR10V1, DGLUCY, SNORA11B, KDM7A-DT, LOC100129148, LUC7L2, FMC1-LUC7L2, DENND2A,
C15orf32, ST8SIA2, LINC00930, MKRN1, RAB19, LGALS12, PLAAT4, PLAAT2, SLC37A3, RPL23AP82, PLAAT3, TMEM60, PHTF2, LINC00642, SCGB1D1, SCGB2A1, ATAD1, ST7-AS1, ST7-OT4, CAPZA2, MRPS33, MIR3162, INCENP, TRIM24, MIF,
MIF-AS1, SHANK3, TMEM138, CYB561A3, TKFC, DDB1, TMEM216, ARSA, CPSF7, ZFTA, MIR3201, CPT1B, CHKB-CPT1B, LMF2, MIOX, NCAPH2, ADM2, MIR4762, KCNK13, SBF1, IFT56, BCAR4, MRGPRX1, RIBC2, SMC1B,
RPL13AP17, FBLN1, PRR34-AS1, PRR34, KCNJ2-AS1, KCNJ2, ZNF786, ZNF425, ZNF398, LGI2, SEPSECS, SEPSECS-DT, CCDC149, SCLT1, ZC3H7A, SMIM20, OR6Q1, SPINDOC, KDM7A, GPR137, KCNK4, CATSPERZ, ESRRA, TRPT1, FERMT3,
AKR1B10, AKR1B15, MS4A7, MS4A14, LINC00301, MS4A5, MS4A12, MS4A6E, MS4A13, ACTR3C, LOC284933, CCDC169, CCDC169-SOHLH2, MS4A1, MS4A6A, TAS2R40, TMEM139, CASP2, GSTK1, WNT7B, CALD1, TBXAS1, ZNF746, ZNF777, OR6V1,
OR6W1P, ZNF783, ZNF212, ZNF282, SLC15A3, CD5, LOC155060, TMEM109, VPS37C, CD6, TMEM132A, PRPF19, MOXD2P, LOC730668, ZP1, DENND6B, CCDC86, PTGDR2, AKR1D1, COL1A2, ZNF767P, GRK3, HDAC10, MAPK11, MAPK12,
PLXNB2, SCO2, GTSE1-DT, PKDREJ, TTC38, MFAP3L, MIR4275, GLYATL1, LOC100506085, LOC93432, TRMU, GTSE1, TBC1D19, CELSR1, STIM2, UBN2, MIR3619, LINC00923, PI4K2B, ST7, TYMP, OR9Q2, OSBP, RASGRP2, SCGB1D2,
OR5M10, PATL1, CHKB-DT, GRID2, RTN3, MAPK8IP2, CHKB, SYCE3, KLHDC7B, OR11H2, MIR3175, FLRT1, LINC00486, PEG10, CASD1, ATXN10, ZBTB3, LOC100507217, LINC00899, SGCE, CCKAR, RBPJ, KCNJ16, GRAMD4, SEL1L3,
PGA3, SOD3, MS4A4A, OR9I1, ATP6V0E2, ATP6V0E2-AS1, SCGB1D4, BAD, PLCB3, PPP1R14B, FKBP2, SLC22A12, SLC22A11, BTBD18, NUDT22, VEGFB, DNAJC4, SELENOH, STIP1, ASB9P1, OR9Q1, OR10W1, OR1S1, OR1S2, OR10Q1,
TAS2R41, FAM131B, ZYX, TAS2R60, OR5B17, EPHA1, OR9A2, CLCN1, UPB1, ZNF862, OR5M11, P2RX3, PRG2, SLC43A1, RTN4RL2, ANAPC4, MIRLET7B, MIR4763, APLNR, GLYATL2, MIRLET7A3, TIMM10, GLYAT, CNTF, ADORA2A,
ZFP91, ZFP91-CNTF, SLC2A11, DERL3, ADORA2A-AS1, OR5B3, OR5B2, OR5B12, OR5B21, CALM1, MET, ATL3, AHNAK, CHCHD10, C22orf15, VPREB3, ZNF70, UBE2L6, SMTNL1, PCLO, SYT7, LRRC10B, MIR4488, SDHAF2, SAXO4,
PARP12, ZCCHC4, KCNH7, CERK, RPLP0P2, LOC441666, GGT5, SEMA3E, POM121L9P, SLC34A2, PRSS1, SOFU1, KEL, TRPV5, PGA4, EPHB6, TRPV6, SUSD2, STARD13, MARK2, RCOR2, OR4K1, ACTR3BP5, OR4K5, OR4M1,
OR4Q3, MIR4535, OR4K2, OR4N2, SSRP1, CNOT12, MED19, NRXN2, TMX2, VWCE, ARRDC4, ZDHHC5, CHD2, TUBGCP6, OR5M1, PPARA, OR5M8, LPXN, PRG3, SCGB1A1, SLC43A3, LINC00999, LRRC55, MIRLET7BHG, SEMA3A,
CLP1, SERPING1, TTC7B, SF1, PYGM, CABIN1, IGLL5, LINC01003, FABP5P3, MTRNR2L6, MMP11, NR2F2, MIR1469, SEZ6L, RGL4, SMARCB1, SELENOS, LOC100507472, SNRPA1, FLJ31662, TAFA5, CTNND1, TBC1D22A, TMEM178B, MIR558,
GNAT3, RNY4, MACROD1, ASB1, SELENOO, PGA5, OR5AP2, OR5AR1, OR9G1, OR9G9, NAA40, MIR130A, YPEL4, SEMA3D, MIR650, MIR3667HG, OR4C11, OR5M9, OR5M3, CACNA2D1, OR9G4, SPATA8, IFT54, SCGB2A2, RAB3IL1,
MCTP2, GUSBP11, DAGLA, MYRF-AS1, MYRF, ELMOD2, PRSS58, FTH1, BEST1, MIR4714, CES5AP1, LINC01310, OR8J1, MEN1, MAP4K2, OR8K1, PANX2, TRABD, TMX2-CTNND1, LINC01107, OR8U3, OR5AK2, LOC100505549, LTBP1, RBM44,
LRRFIP1, LRRK1, SPECC1L, OR8U1, FAM169BP, ALDH1A3, COL6A3, IGLL1, SEMA3C, SYNM, FADS2, MIR1908, FADS3, LRRC28, TTC23, ZDHHC8BP, TMEM258, FEN1, MIR611, FADS1, TM2D3, SCOC-AS1, SCOC, CLGN, COX8A,
MAGI2-AS3, LYSMD4, LINC01140, RWDD3, LMO4, RAMP1, OR8H1, OR8K3, DNM1P46, TLCD4, CIMAP1B, MLPH, CHSY1, OR5AK4P, LOC643387, HES6, CDC42BPG, HS2ST1, PER2, OR5T1, PGPEP1L, POLR2M, LOC151174, MEF2A, ILKAP,
PRLH, RAB17, MIR4645, GNAI1, LINS1, ASB7, ESPNL, GJD4, PCDH7, UBE2F, OR5T3, OR4F15, EIF3IP1, TAS2R39, MGST2, TARS3, OR4F6, LINC00838, SCLY, MAGI2-AS2, UBE2F-SCLY, LINC01364, OR4C15, KLHL30, ALG14,
TTC28, PCSK6, NRP1, IGF1R, ITGB1, MYZAP, GCOM1, RAB33B, SETD7, MOV10L1, CNN3, LOC729970, GMDS-DT, TLCD4-RWDD3, NDUFA10, ZBED4, LINC01085, MIR4269, BRDT, SH3GLB1, DDT, C1orf146, BTBD8, EPHX4, SERPINB1,
LINC01600, SEPTIN7P9, MLC1, RPAP2, GLMN, LOC150935, DDTL, GBP3, CD36, MTRNR2L7, OR2A5, ZNF33A, FZD8, MIR4683, SELENOF, KIF5B, LARGE1, OR4A15, NRN1, OR2A25, OR2A2, OR2A12, SLC35B3, MIR192, MIR194-2,
BIRC6, OR4C16, F13A1, OR2A14, FOXQ1, HULC, SPATA41, MIR3691, LOC100506207, MIR4786, OR6B2, OR6B3, PRR21, COPS9, OTOS, PPP1R3G, PP14571, MIR149, SLC44A3, ZNF33BP1, LYRM4, ASRGL1, SNORD21, MIR2467, PDS5A
